Organism: Mus musculus
Source: Gene Ontology annotations
Aspect: cellular component
Evidence codes: IEA electronic annotation; IPI physical interaction; ISO sequence orthology

Genes annotated directly (2):
- Mad1l1 (MAD1 mitotic arrest deficient 1-like 1): part of, IPI PMID:12006501; IEA; ISO
- Mad2l1 (MAD2 mitotic arrest deficient-like 1): part of, IPI PMID:12006501; IEA; ISO

GO term: mitotic spindle assembly checkpoint MAD1-MAD2 complex
A protein complex involved in the assembly of the mitotic checkpoint complex that in turn inhibits the anaphase promoting complex/cyclosome (APC/C). The MAD1 dimer recruits the open form of MAD2 (O-MAD2) turning it into the closed form (C-MAD2) upon binding. C-MAD2 inhibits CDC20, a member of the APC/C, upon release from the MAD1-MAD2 complex.
Identifier: GO:1990728
Synonyms: MAD1-MAD2 complex
Parent terms: is a protein-containing complex; part of cytoplasm
